histone H3K4 demethylase activity
Macaca mulatta, Gene Ontology annotations

Catalysis of the removal of a methyl group from a modified lysine residue at position 4 of the histone H3 protein.

Identifier: GO:0032453
Synonyms: histone demethylase activity (H3-K4 specific); histone demethylase activity (H3K4-specific); histone H3-K4 demethylase activity; histone H3-methyl-lysine-4 demethylase activity
Parent terms: is a histone H3 demethylase activity
Child terms with annotated genes: histone H3K4me/H3K4me2/H3K4me3 demethylase activity (4); FAD-dependent H3K4me/H3K4me3 demethylase activity (2)
Aspect: molecular function
Evidence codes: IBA biological aspect of ancestor; IEA electronic annotation

Genes annotated directly (2):
- RIOX2 (ribosomal oxygenase 2): enables, IBA
- RIOX1 (ribosomal oxygenase 1): enables, IBA

Genes annotated directly: enables, IEA (6):
- KDM5A (lysine demethylase 5A)
- KDM5B (lysine demethylase 5B)
- KDM5C (lysine demethylase 5C)
- KDM5D (lysine demethylase 5D)
- KDM1B (lysine demethylase 1B)
- KDM1A (lysine demethylase 1A)
